erythrokeratodermia variabilis et progressiva 4
Caenorhabditis elegans, Alliance of Genome Resources disease annotations

An erythrokeratodermia variabilis that is characterized by severe lesions of thick scaly skin on the face and genitals, as well as thickened, red, and scaly skin on the hands and feet and that has material basis in compound heterozygous mutation in the KDSR gene on chromosome 18q21.

Identifier: DOID:0080250
Synonyms: EKVP4
Parent terms: is a erythrokeratodermia variabilis; is a autosomal recessive disease
Evidence codes: IEA electronic annotation

Associated genes (1):
- Y37E11AM.3 (3-dehydrosphinganine reductase;3-ketodihydrosphingosine reductase): implicated via orthology, IEA based on KDSR (Hsa), TSC10 (Sce)
